Organism: Homo sapiens
Source: Harmonizome dataset HPO Gene-Disease Associations
Set type: phenotype
Association: gene-phenotype associations by mapping disease genes to disease phenotypes
Measurement: association by data aggregation

Genes (262):
MIPOL1, BCOR, POC1A, FGFR3, SOX11, EIF4A3, ZMPSTE24, RBBP8, ABCA12, RBM10, COL9A3, ARSL, DYNC1H1, FREM2, DOLK, H19, COL11A1, KCNJ8, CANT1, IFT122, KDM6A, MASP1, FRAS1, IRX5, SEM1,
SHOX, CHRND, FANCC, MYH3, FANCF, KIFBP, GPC3, ACAN, P3H1, GATA1, SMARCB1, PTHLH, PORCN, ESCO2, XYLT1, RAB33B, BRIP1, ADNP, SLX4, SEMA5A, COL2A1, SLCO2A1, PTCH2, GNPAT, RAD51C,
NOTCH1, ZBTB16, PTCH1, SCARF2, SUFU, HOXA13, OFD1, TNNI2, ARID1A, NPR2, FANCM, SMAD4, CHST3, BCR, CLCN7, ATP7A, PALB2, AGPS, IHH, CHRNG, ZBTB20, MMP9, SF3B4, GDF5, CHN1,
KIF22, ALOX12B, PCYT1A, FGFR2, B3GALT6, BPNT2, STAMBP, STX16, KMT2A, PRKAR1A, IFT80, TRPV4, ZDHHC15, NELFA, GNPTAB, SALL4, DOCK6, BRCA2, EIF2AK3, VPS13B, SNIP1, NIPBL, PCNT, GJA1, GLI3,
TRIP11, CCBE1, EVC2, FLNA, WDR19, ADAMTSL2, RNU4ATAC, SMARCA4, FGD1, BMP4, EOGT, MAPK1, WNT10B, B3GLCT, FMR1, NSDHL, PITX1, DLX5, TNNT3, LMBR1, EXT2, ORC1, CTSK, FBXW4, ARHGAP31,
HYLS1, FKBP10, CCNQ, COL11A2, FIG4, PIGL, HDAC4, CHRNA1, FANCG, ROR2, SIL1, NSUN2, FANCA, SMOC1, ERCC4, ZIC3, GGCX, FANCI, CTNND2, COL3A1, COL10A1, WRN, WDR81, EDA, SMC3,
DHODH, MMP13, LMNA, ACVR1, HDAC8, MBD5, GNAS, FGF10, PDE4D, CHSY1, RPS6KA3, B2M, TRPS1, ATR, DHCR7, SMARCE1, WNT5A, BTRC, RAI1, DCHS1, DYM, TBCE, PIGT, FBN1, NGLY1,
NDN, NSD2, RPS19, GPC6, FAM111A, FANCE, WDR35, RMRP, IKBKG, RAB3GAP2, FANCD2, SMARCA2, TBX3, HPGD, RPL26, HESX1, HOXD13, RIPK4, PUF60, CHUK, SLC39A13, NFIX, SHH, TBX5, CDKL5,
CRKL, ABCC9, TP63, FGFR1, TPM2, RBPJ, PIGV, RECQL4, DLX3, SLC26A2, EDA2R, BMPR1B, BMP2, TBC1D24, FANCB, CRLF1, WNT7A, SNRPN, NOG, INPPL1, GNAS-AS1, DPM1, ARID1B, FLNB, JAG1,
SETBP1, COMP, DYNC2H1, PHF6, RAD21, TGFB1, LBR, EVC, RUNX2, GRIP1, CD96, RB1, MIR17HG, COL9A2, LETM1, FANCL, IFT43, DDR2, SMC1A, SEMA3E, KCNJ2, MEGF8, TFAP2A, GSC, CUL7,
KMT2D, MGP, PTEN, CHD7, MAGEL2, RBM8A, FAT4, KDM5C, EXT1, LRP4, LIG4, NOTCH2

Gene list: aplasia/hypoplasia involving bones of the upper limbs
Absence (due to failure to form) or underdevelopment of the bones of the upper limbs. (Human Phenotype Ontology, HP_0006496)
Link: http://compbio.charite.de/hpoweb/showterm?id=HP:0006496
